Organism: Homo sapiens
Source: ChEA3 tissue library, other lower GI
Content: genes co-expressed with the factor in samples of this tissue

Co-expressed genes (300):
SH3RF2, EPB41L4B, PRR15L, SLC4A4, SH3BGRL2, SLC17A1, XK, NXPE1, DOP1B, MYO1D, FABP1, SERPINA7, ITIH2, FAM3D, RP11-84C10.1, KLF5, ATP8B1, NET1, POF1B, ALB, SLCO1B1, SLC9A2, SQOR, LRATD1, CTD-2377D24.2,
MYO5B, LIPH, IYD, FOXA1, PLA2G12B, CYP3A7, SOWAHB, VSTM2A, COBL, RAPGEFL1, DSG2, CKMT1B, TSPAN8, ADH6, HMGCS2, PLXNA2, NXPE4, OIT3, CRYBG1, MBL2, TRIM10, SMIM24, MTMR11, RBM47, TPH1,
OR51R1P, C1orf226, GPRIN2, FMO5, TOX3, RP11-172C16.5, SCGN, GALNT12, NEDD4L, CPN1, HACL1, CFTR, CDH17, CPA6, F2RL1, SORL1, HEPACAM2, NR1I2, SLC36A1, NR3C2, CARMIL1, CEACAM7, SYTL2, GDPD2, DQX1,
TSPAN3, TJP3, SLC44A3, RAB11FIP1, PLEK2, GALNT5, DEPDC7, AHSP, FOXA3, TINAG, CKMT1A, AKAP1, SLC46A1, ESRP1, CHP2, MICAL2, DSC2, LNX2, BCAS1, AKR1B10, TM4SF4, LGALS4, SP6, GATM, SUCLG2,
FAM13A, CDKN2B, RAVER2, PGM1, SCP2, TLDC2, SPTA1, TMPRSS2, BMP8B, PDX1, POU3F4, AFG3L2, CAPN13, GMDS, ANKS4B, ADH1C, CYP4F12, OR52K2, SLC17A2, CCL15, CES3, CHN2, SYT13, HADHB, DLG3,
DDC, TNFRSF11A, GPAT3, GPA33, ACSS2, PDK4, FAM3B, PLEKHA6, EPCAM, SLC51B, ACAA2, KCNK10, SHMT1, NAT2, SLC16A5, ADIPOR2, PAQR8, LPAR5, RP11-93O17.1, PPP1R14D, AMACR, MYZAP, VIPR1, ATP1B1, VAV3,
CAPN9, SLC25A4, CDC42BPG, MMP28, ACOX1, ELL3, STK39, TOM1L1, KCNK5, LPIN2, CYP2C18, TPD52, NHSL1, IL17RE, ALDH3A2, NGEF, TM4SF5, PPP1R1B, GSTA1, DSP, ERICH4, ISX, CMTM4, ARHGAP32, RNF128,
OTC, CHST5, REEP1, TACC2, DHRS11, SATB2, TJP2, TFF3, CYP2J2, C8A, ADI1, PIP5K1B, TDP2, PGCKA1, CGN, AHSG, TMEM150B, IGSF23, VILL, PNLIPRP2, CEACAM18, SLC28A1, RPS6KA1, CLRN3, CIMAP2,
CHP1, SDHB, SLC26A3, RGS2, PFKFB2, KRT8, FBP1, AKR1C3, TMEM164, MMP15, FA2H, C1orf115, CMAS, TNIK, EPS8L3, MYO1A, CDS1, CAST, RETSAT, CXADR, TMEM253, CIDEB, KBTBD11, ANKRD9, SIGLEC12,
HSD17B2, GSDMB, RNF19B, SACK1E, LTK, OR52P2P, EPB41L3, APOBEC1, TRIM36, GFI1, PCK1, CDC50B, INSM1, RP11-138C24.2, PLEKHA7, CPNE6, KCNS3, NXPE2, LMX1A, CBLC, DHDH, PTGER4, ENTPD5, CRYBG2, TUBAL3,
HSD17B11, GSKIP, ST14, TDRD7, NAT8B, GCH1, COXFA4L3, SORT1, IQGAP2, VIL1, ABCG5, SLC2A5, ZNF511-PRAP1, DCAF11, MTARC2, TF, ALDH18A1, RXFP4, SLC39A2, KRT20, SLC13A2, TRIM15, RP11-400G3.5, S100A14, ACTG1P22,
SLC35D2, UNC5D, AC069513.1, AKAP7, SYK, PRKCD, ZNF488, GUCD1, CAMK2G, IFNLR1, GC, AL135787.1, AGR3, OR52K3P, MYRFL, GBA3, CNTNAP5, MNX1, ABAT, KIF13B, BMP3, CARD10, CRYL1, NHERF4, FER1L6

Transcription factor: PPARG (peroxisome proliferator activated receptor gamma)
